Organism: Danio rerio
Source: Alliance of Genome Resources disease annotations
Evidence codes: IEA electronic annotation

Associated genes (9):
- slc1a1 (solute carrier family 1 member 1): implicated via orthology, IEA based on Eaat1 (Dme)
- slc1a3a (solute carrier family 1 member 3a): implicated via orthology, IEA based on Eaat1 (Dme), SLC1A3 (Hsa)
- slc1a3b (solute carrier family 1 member 3b): implicated via orthology, IEA based on Eaat1 (Dme), SLC1A3 (Hsa)
- slc1a4 (solute carrier family 1 member 4): implicated via orthology, IEA based on Eaat1 (Dme)
- slc1a5 (solute carrier family 1 member 5): implicated via orthology, IEA based on Eaat1 (Dme)
- slc1a6 (solute carrier family 1 member 6): implicated via orthology, IEA based on Eaat1 (Dme)
- slc1a7a (solute carrier family 1 member 7a): implicated via orthology, IEA based on Eaat1 (Dme)
- slc1a7b (solute carrier family 1 member 7b): implicated via orthology, IEA based on Eaat1 (Dme)
- slc1a8b (solute carrier family 1 member 8b): implicated via orthology, IEA based on Eaat1 (Dme)

Disease: episodic ataxia type 6
An episodic ataxia that is characterized by nystagmus and dysarthria, and has material basis in autosomal dominant inheritance of mutation in the SLC1A3 gene.
Identifier: DOID:0050994
Synonyms: EA6; SLC1A3-RELATED CONDITION
Parent terms: is a cerebellar ataxia; is a episodic ataxia
